Organism: Homo sapiens
Source: GenCC gene-disease validity submissions

Genes (12):
- CHD8 (chromodomain helicase DNA binding protein 8): strong (autosomal dominant, G2P) PMID:23160955
- DSCAM (DS cell adhesion molecule): strong (autosomal dominant, PanelApp Australia) PMID:21904980 PMID:23671607
- IMMP2L (inner mitochondrial membrane peptidase subunit 2): limited (autosomal dominant, PanelApp Australia) PMID:29152845 PMID:29788020
- NRXN1 (neurexin 1): moderate (autosomal dominant, G2P) PMID:22405623 PMID:23495017
- NRXN2 (neurexin 2): limited (autosomal dominant, Ambry Genetics); limited (autosomal dominant, G2P) PMID:21424692 PMID:36923655
- NRXN3 (neurexin 3): limited (autosomal dominant, G2P) PMID:22209245
- PCDH10 (protocadherin 10): limited (autosomal dominant, PanelApp Australia) PMID:18621663 PMID:27567313
- RIMS1 (regulating synaptic membrane exocytosis 1): strong (autosomal dominant, PanelApp Australia) PMID:12659814 PMID:25284784
- SHANK1 (SH3 and multiple ankyrin repeat domains 1): strong (autosomal dominant, G2P) PMID:34113010 PMID:34912368
- SIK3 (SIK family kinase 3): limited (autosomal dominant, Ambry Genetics)
- TBR1 (T-box brain transcription factor 1): definitive (autosomal dominant, G2P) PMID:23160955 PMID:25232744
- ZNF713 (zinc finger protein 713): limited (autosomal dominant, G2P) PMID:25196122

Disease: autism
Identifier: MONDO:0005260
